GO term: paranodal junction
Species: Homo sapiens
Database: Gene Ontology annotations
Description: A highly specialized cell-cell junction found in vertebrates, which forms between a neuron and a glial cell, and has structural similarity to Drosophila septate junctions. It flanks the node of Ranvier in myelinated nerve and electrically isolates the myelinated from unmyelinated nerve segments and physically separates the voltage-gated sodium channels at the node from the cluster of potassium channels underneath the myelin sheath.
Identifier: GO:0033010
Synonyms: axoglial septate junction; paranodal axoglial junction; paranodal septate junction
Parent terms: is a cell-cell junction
Aspect: cellular component
Evidence codes: IEA electronic annotation; ISS sequence or structural similarity

Genes annotated directly (3):
- SIRT2 (sirtuin 2): located in, ISS; IEA
- SPTAN1 (spectrin alpha, non-erythrocytic 1): is active in, IEA
- SPTBN2 (spectrin beta, non-erythrocytic 2): is active in, IEA

Genes annotated directly: located in, IEA (7):
JAM3 CNTNAP1 KCNA2 NFASC MARVELD2 CNTNAP2 CLDN19
